# Cancer stem cell, Gall bladder, Gallbladder Cancer

Organism: Homo sapiens
Source: CellMarker 2.0
Tissue: Gall bladder
Condition: Gallbladder Cancer

Marker genes (1):
- PROM1 (prominin 1): reported as CD133; experiment (PMID 21734809)

Papers: CD133(+) gallbladder carcinoma cells exhibit self-renewal ability and tumorigenicity. World journal of gastroenterology 2011 (PMID 21734809)
